Organism: Caenorhabditis elegans
Source: Gene Ontology annotations
Aspect: molecular function
Evidence codes: IBA biological aspect of ancestor; IDA direct assay; IEA electronic annotation; IMP mutant phenotype

Genes annotated directly (3):
- ctl-2: enables, IDA PMID:10691967; IMP PMID:14996832; IEA; IBA
- ctl-1 (Catalase-2): enables, IMP PMID:14996832; IEA; IBA
- ctl-3: enables, IEA; IBA

GO term: catalase activity
Catalysis of the reaction: 2 H2O2 = O2 + 2 H2O.
Identifier: GO:0004096
Synonyms: catalase reaction
Parent terms: is a peroxidase activity
